Organism: Homo sapiens
Source: Harmonizome dataset DisGeNET Gene-Disease Associations
Set type: disease
Association: gene-disease associations curated from genetic association studies
Measurement: genetic association by data aggregation from genome-wide association and other genetic association studies

Genes (96):
RNF19A, AHSA1, GIT2, KIAA1549, CD99, SGSM3, ABCB1, PIK3CB, MAP2K7, BRAF, AZIN2, GRAP2, IGF2BP3, S100B, PNKP, SOX10, FN1, RNASE3, FGFR3, CRK, PTEN, HIPK2, DACT2, FGFR1, ASPRV1,
FAM131B, COL2A1, SOX9, ATRX, MAPK14, OLIG2, FCGR2A, DOCK2, PBX3, ALDH1L1, ETV5, RAF1, NF1, GADL1, S100A1, IDH1, TTF1, HES1, ETV1, SAGE1, DCLK3, MAPK1, PIK3CD, CIT, EGFR,
MIB1, PIK3CA, COL1A1, IDH2, PTPRZ1, DOCK8, HEY2, MATN2, HIF1A, CDKN2A, GTF2I, FLT1, PIK3CG, TP53, NTRK2, ERBB2, NKX2-1, AKT1, ZEB1, EPHB2, GFAP, PROM1, ZHX2, RAMP3, SST,
HRAS, MKI67, AIMP2, DCX, KRAS, FABP7, POLDIP2, KIT, ERBB3, PARP1, COL18A1, MAPK8, KDR, TXN, ADM, PTPN11, APOD, ERBB4, SOX2, RAMP2, VEGFA

Set: Childhood Pilocytic Astrocytoma
Link: https://www.disgenet.org/browser/0/1/0/C1332995
